Gene list: MP_BILIARY_CYST
Species: Mus musculus
Database: MSigDB 2026.2.Mm, Mammalian Phenotype Ontology
Description: presence of one or more abnormal fluid-filled sacs within the bile ducts
Exact source: MP:0003266

Members (11):
Actn4 Akt1 Auts2 Bicc1 Capza2 Cys1 Gas2l2 Onecut1 Pkd1 Pkhd1 Syt1
